Organism: Mus musculus
Source: miEAA, miRPathDB GO Biological process mature

microRNAs (6):
mmu-miR-135a-5p mmu-miR-135b-5p mmu-miR-151-5p mmu-miR-1948-3p mmu-miR-2861 mmu-miR-654-5p

microRNA set: positive regulation of molecular function
